Organism: Homo sapiens
Source: Enrichr library DisGeNET
Set type: genes associated with a disease
Resource: https://www.disgenet.org

Genes (152):
ABCG2, AKT1, AP5B1, APEX1, AQP5, ARF6, ASAP1, ATM, BCL2, BMI1, BMP1, BRCA1, CASP3, CAV1, CBX3, CCND1, CDC42EP4, CDC45, CDC6, CDH1, CDKN1B, CDKN2A, CDT1, CEACAM1, CEP135,
CREBBP, CSDE1, CTSK, CXCL14, CXCL6, CXCL8, DAG1, DKK1, DNAJB7, DND1, EGF, EGFR, EPAS1, EPB41L5, EPHA2, ESR1, EZH2, EZR, FBLIM1, FIS1, FOXC1, FOXM1, FOXP3, FZR1, GADD45A,
GEMIN2, GNAI2, GOPC, HIF1A, HMGA2, HOTTIP, HOXD8, IGF1R, ING5, IRX1, IRX4, ITGA3, ITGB5, LILRB1, LINC00673, MAP2K4, MAPK3, MAU2, MCM2, MEG3, MFF, MIR137, MIR139, MIR15B, MIR195,
MIR200B, MIR21, MIR214, MIR222, MIR23A, MIR24-1, MIR29B1, MIR29B2, MIR31, MIR34A, MIR373, MIR424, MIR483, MIR485, MIR509-1, MIR593, MIR639, MIR802, MLH1, MMP1, MMP14, MMP8, MMP9, MTDH, MTUS1,
MYC, MYCBPAP, NFKB1, NHERF2, NME1, NR1H2, NRP1, P2RY4, PAK1, PARVB, PDCD4, PDGFRB, PGPEP1, PIK3CA, PLS3, PNO1, PODXL, POU5F1, PRCP, PTBP1, PTEN, PTGS2, RBMS3, RECQL, ROCK2,
SATB1, SCAF11, SEMA6A, SIX2, SLC22A3, SNAI2, SNIP1, SOD2, SRRM2, TAS2R13, TLR5, TLR7, TNF, TOP2B, TP53, TRIB3, TRIM14, TWIST2, UCA1, VEGFA, VEGFC, VIM, WNT5A, XRCC1, ZEB1,
ZEB2, ZFX

Gene list: Squamous cell carcinoma of tongue
